guanine catabolic process
Xenopus laevis, Gene Ontology annotations

The chemical reactions and pathways resulting in the breakdown of guanine, 2-amino-6-hydroxypurine, a purine that is one of the five main bases found in nucleic acids and a component of a number of phosphorylated guanosine derivatives whose metabolic or regulatory functions are important.

Identifier: GO:0006147
Synonyms: guanine breakdown; guanine catabolism; guanine degradation
Parent terms: is a purine nucleobase catabolic process; is a guanine metabolic process
Aspect: biological process
Evidence codes: IEA electronic annotation

Genes annotated directly (1):
- gda.L (guanine deaminase L homeolog): acts upstream of or within, IEA
